# primary autosomal recessive microcephaly 14

Organism: Homo sapiens
Source: Rat Genome Database disease ontology annotations
Evidence codes: IAGP association of genotype and phenotype

A primary autosomal recessive microcephaly that has material basis in homozygous or compound heterozygous mutation in the SASS6 gene on chromosome 1p21.

Genes annotated directly (1):
- SASS6 (SAS-6 centriolar assembly protein): IAGP from ClinVar; IAGP from OMIM; IAGP from ClinVar PMID:25741868

Identifier: DOID:0070279
Synonyms: MCPH14; SASS6-RELATED CONDITION
Parent terms: is a autosomal recessive primary microcephaly
